CTNNA2 (Homo sapiens): relations recorded in curated interaction databases

CTNNA2 interacts with ATP6V0A1 (BioGRID) [PMID 33961781]; CD27 (IntAct/BioGRID) [PMID 26186194, 28514442]; CDH1 (IntAct/BioGRID) [PMID 25468996, 34591612]; CDH12 (BioGRID) [PMID 33961781]; CDH5 (IntAct/BioGRID) [PMID 28514442, 33961781]; CDH8 (IntAct/BioGRID) [PMID 28514442, 33961781]; CEP63 (IntAct) [PMID 35709258]; CIR1 (IntAct/BioGRID) [PMID 28514442]; CLEC2B (BioGRID) [PMID 33961781]; CLEC4A (BioGRID) [PMID 33961781]; CTNNA1 (BioGRID) [PMID 33961781, 34079125]; CTNNB1 (IntAct/DIP/BioGRID) [PMID 17679699, 26344197, 33961781]; CTNNBIP1 (IntAct/BioGRID/HPRD) [PMID 16325583, 28514442, 33961781]; DUSP22 (IntAct/BioGRID) [PMID 28514442]; EGFR (IntAct/BioGRID) [PMID 24189400]; EPHA4 (IntAct/BioGRID) [PMID 35384245]; ESR1 (IntAct/BioGRID) [PMID 31527615]; ESR2 (IntAct/BioGRID) [PMID 25604459, 29509190]; FBXL5 (IntAct/BioGRID) [PMID 28514442]; FBXO45 (BioGRID) [PMID 33961781]; FBXW11 (BioGRID) [PMID 25900982]; FZR1 (BioGRID) [PMID 33306668]; G3BP1 (BioGRID) [PMID 26777405]; GAN (BioGRID) [PMID 26460568]; JUP (IntAct/BioGRID) [PMID 7650039, 26344197].
CTNNA2 interacts with LRRN4CL (BioGRID) [PMID 33961781]; MAB21L2 (IntAct/BioGRID) [PMID 30833792]; MAP2K3 (IntAct/BioGRID) [PMID 31980649]; MAPT (IntAct/BioGRID) [PMID 35063084, 36634849]; MCM2 (BioGRID) [PMID 25963833]; MYC (BioGRID) [PMID 35013218]; NAAA (BioGRID) [PMID 33961781]; NBR1 (BioGRID) [PMID 33545068]; NTRK1 (BioGRID) [PMID 25921289]; NXPH3 (BioGRID) [PMID 33961781]; PAN2 (BioGRID) [PMID 23398456]; PCDH20 (BioGRID) [PMID 33961781]; PCDHA8 (BioGRID) [PMID 33961781]; PLEKHA4 (BioGRID) [PMID 31091453]; PPP2R1A (BioGRID) [PMID 23443559]; PTPN14 (HPRD) [PMID 12808048]; PVR (BioGRID) [PMID 33961781]; RAF1 (BioGRID) [PMID 36244648]; RBBP8 (BioGRID) [PMID 31636387]; RHOA (IntAct/BioGRID) [PMID 31980649]; RYK (BioGRID) [PMID 33961781]; SAPCD1 (IntAct/BioGRID) [PMID 26186194, 28514442, 33961781]; SDHAF2 (IntAct/BioGRID) [PMID 26496610]; SLIRP (BioGRID) [PMID 33961781]; TAX1BP3 (BioGRID) [PMID 33961781].
CTNNA2 interacts with TCF7L2 (IntAct/BioGRID) [PMID 30833792]; TES (BioGRID) [PMID 28378594]; TRIM67 (BioGRID) [PMID 36215168]; UBE2A (BioGRID) [PMID 28031328]; UPK2 (BioGRID) [PMID 33961781]; UTP3 (BioGRID) [PMID 26186194]; YAP1 (IntAct) [PMID 21376238]; ZBTB18 (IntAct) [PMID 35800763]; ZNF639 (IntAct) [PMID 16182284]; ZRANB1 (BioGRID) [PMID 35944360].